Organism: Rattus norvegicus
Source: miEAA, GO Annotations indirect mature

microRNAs (36):
rno-let-7d-3p, rno-miR-92a-3p, rno-miR-223-3p, rno-let-7i-5p, rno-miR-1-3p, rno-miR-320-3p, rno-miR-499-5p, rno-miR-129-5p, rno-let-7b-5p, rno-miR-124-3p, rno-miR-382-5p, rno-miR-24-3p, rno-miR-185-5p, rno-miR-29a-3p, rno-miR-93-5p, rno-miR-34a-5p, rno-miR-298-5p, rno-miR-378a-3p, rno-let-7a-5p, rno-miR-132-3p, rno-miR-200b-5p, rno-miR-138-5p, rno-miR-200a-5p, rno-miR-203a-3p, rno-miR-212-3p,
rno-miR-497-5p, rno-miR-182, rno-miR-200a-3p, rno-miR-335, rno-miR-378a-5p, rno-let-7c-5p, rno-miR-29c-3p, rno-miR-21-5p, rno-miR-29b-3p, rno-miR-200c-5p, rno-miR-106b-5p

microRNA set: kinase binding (GO:0019900)
